Organism: Macaca mulatta
Source: Gene Ontology annotations
Aspect: biological process
Evidence codes: IEA electronic annotation

Genes annotated directly (1):
- BAAT: involved in, IEA

GO term: bile acid conjugation
The process in which bile acids are covalently linked to taurine or glycine.
Identifier: GO:0002152
Parent terms: is a bile acid metabolic process
